microRNA set: astrocyte end-foot (GO:0097450)
Species: Mus musculus
Database: miEAA, GO Annotations indirect mature

microRNAs (9):
- mmu-miR-7b-5p
- mmu-miR-223-3p
- mmu-miR-324-3p
- mmu-miR-541-5p
- mmu-miR-758-3p
- mmu-miR-9-5p
- mmu-miR-181a-5p
- mmu-miR-363-5p
- mmu-miR-26a-5p
